ALDOC (Homo sapiens): relations recorded in MSigDB transcription factor motif sets

ALDOC has its expression controlled by E4F1; IL10; MEIS1; NF1; OR5I1; SP3; TGIF1.